Organism: Danio rerio
Source: Alliance of Genome Resources disease annotations
Evidence codes: IEA electronic annotation

Associated genes (9):
- btk (Bruton tyrosine kinase): implicated via orthology, IEA based on BTK (Hsa)
- calr (calreticulin): implicated via orthology, IEA based on CALR (Hsa)
- calr3a (calreticulin 3a): implicated via orthology, IEA based on CALR (Hsa)
- cd40 (CD40 molecule, TNF receptor superfamily member 5): implicated via orthology, IEA based on CD40 (Hsa)
- cd79b (CD79b molecule, immunoglobulin-associated beta): implicated via orthology, IEA based on CD79B (Hsa)
- dre-mir-21-1 (microRNA 21-1): marker via orthology, IEA based on MIR21 (Hsa)
- dre-mir-21-2 (microRNA 21-2): marker via orthology, IEA based on MIR21 (Hsa)
- myca (MYC proto-oncogene, bHLH transcription factor a): implicated via orthology, IEA based on MYC (Hsa), Myc (Mmu)
- mycb (MYC proto-oncogene, bHLH transcription factor b): implicated via orthology, IEA based on MYC (Hsa), Myc (Mmu)

Disease: Burkitt lymphoma
A mature B-cell neoplasm of B-cells found in the germinal center.
Identifier: DOID:8584
Synonyms: African lymphoma; BL; Burkitt's Leukemia; Burkitt's Lymphoma; Burkitt's Tumor; Burkitt's tumor or lymphoma
Parent terms: is a Epstein-Barr virus infectious disease; is a mature B-cell neoplasm
